# Calcium Regulation in the Cardiac Cell WP1365

Organism: Danio rerio
Source: FishEnrichr library WikiPathways 2018
Set type: genes taking part in a curated pathway

Genes (91):
ywhae1 camk2a prkcdb cacnb3b prkcbb ywhag1 adra1ab rgs5a gja5a rgs9a arrb2b gng12b gnao1b rgs4 rgs6 gjc2 gja3 chrm2b gnas prkacba gng3 cacna1sb cacna1c pkib atp2a2b
itpr3 gjb1b gnb5a cacna1bb gja4 gnai3 adcy5 atp2b1a adcy2b casq2 calm1b adrb2b gjb10 ywhah camk2b1 camk2g1 gna11b chrm1b camk1a adrb3a prkcea grk6 pkig prkcab atp2b2
adra1bb grk4 gnaq prkcg prkar2aa cacna1aa gnb2 ywhaba adrb1 gnb3a gja8b prkacab camk2b atp2a3 prkar1aa cacnb1 gjb8 rgs14b calr rgs3a atp1b3a itpr2 gng13b atp2b3a gnai1
gng2 gjb3 prkcq prkd1 rgs2 rgs13b chrm5b plcb3 prkcz itpr1b adra1d LOC564307 gngt1 slc8a3 ywhaqb adcy7
